Organism: Homo sapiens
Source: Harmonizome dataset Pathway Commons Protein-Protein Interactions
Set type: interacting protein
Association: protein-protein associations from low-throughput or high-throughput protein-protein interaction data
Measurement: association by data aggregation

Genes (33):
- ABCC1 (ATP binding cassette subfamily C member 1 (ABCC1 blood group))
- AKT1 (AKT serine/threonine kinase 1)
- BLK (BLK proto-oncogene, Src family tyrosine kinase)
- CAV1 (caveolin 1)
- CD69 (CD69 molecule)
- CDC42 (cell division cycle 42)
- CMSS1 (cms1 ribosomal small subunit homolog)
- FGR (FGR proto-oncogene, Src family tyrosine kinase)
- FYN (FYN proto-oncogene, Src family tyrosine kinase)
- GNAI1 (G protein subunit alpha i1)
- GNAI3 (G protein subunit alpha i3)
- HCK (HCK proto-oncogene, Src family tyrosine kinase)
- HTR1A (5-hydroxytryptamine receptor 1A)
- HTR1D (5-hydroxytryptamine receptor 1D)
- LCK (LCK proto-oncogene, Src family tyrosine kinase)
- LYN (LYN proto-oncogene, Src family tyrosine kinase)
- MAPK1 (mitogen-activated protein kinase 1)
- MAPK3 (mitogen-activated protein kinase 3)
- PDGFRB (platelet derived growth factor receptor beta)
- PLCB2 (phospholipase C beta 2)
- PLCG1 (phospholipase C gamma 1)
- RAC1 (Rac family small GTPase 1)
- RHOA (ras homolog family member A)
- RHOB (ras homolog family member B)
- RHOC (ras homolog family member C)
- SP1 (Sp1 transcription factor)
- SPHK1 (sphingosine kinase 1)
- SPHK2 (sphingosine kinase 2)
- SRC (SRC proto-oncogene, non-receptor tyrosine kinase)
- TRIP6 (thyroid hormone receptor interactor 6)
- UBC (ubiquitin C)
- WWP2 (WW domain containing E3 ubiquitin protein ligase 2)
- YES1 (YES proto-oncogene 1, Src family tyrosine kinase)

Gene list: S1PR1
sphingosine-1-phosphate receptor 1. The protein encoded by this gene is structurally similar to G protein-coupled receptors and is highly expressed in endothelial cells. It binds the ligand sphingosine-1-phosphate with high affinity and high specificity, and suggested to be involved in the processes that regulate the differentiation of endothelial cells. Activation of this receptor induces cell-cell adhesion. [provided by RefSeq, Jul 2008] (NCBI Entrez Gene Database, 1901)
Link: http://www.ncbi.nlm.nih.gov/gene/1901
